Organism: Homo sapiens
Source: ChEA3 tissue library, brain
Content: genes co-expressed with the factor in samples of this tissue

Co-expressed genes (300):
EIF4EP4, RP11-688D15.2, ZNF429, AC243790.1, MRPS18AP1, AP000349.1, AP000349.2, LACTBL1, RP11-278L15.6, PRSS46P, RP11-132J14.3, RP5-908D6.1, KCNMB2, RP1-62D2.4, RP11-781M16.1, PIGB, LLNLF-18A12.1, EI24P4, PTBP2, RP11-334E6.4, ATP8A2P3, TOB1, SCUBE3, GLTPP1, ZNF72BP,
SRP68P3, ZNF630, CTD-3018O17.6, CASP2, ZNF44, ARRDC3, ACSL1, EEF1A1P42, AKR1B1P1, EIF4A2P4, RP11-490D19.8, LAPTM4BP2, OR8S1, GOLGA2P3Y, SOX11, FTCDNL1, XBP1P1, PCDH11X, PSMD10P3, SIAH1P1, LA16C-306E5.1, HNRNPA1P12, LL0XNC01-39B3.1, RASGEF1B, CTC-278L1.1,
ZNF662, PGA5, SDHAP3, PPIP5K2, RP11-708L7.9, TMCO2, CCR9, TLK1, CTD-2410N18.1, BIRC2, PSMA2P2, HNRNPH1, CPA2, TAF5, EEF1A1P36, EID3, ZNF98, RP1L1, WTAP, EIF4A2P3, UBR2, RP11-420A21.1, ARL17B, H3-3B, CTC-527H23.1,
RP11-574E24.3, HSP90AA1, MDM4, DUTP5, RP11-22C11.1, SMARCE1P6, LDHAL6A, RCVRN, AGBL1, DNAJB7, GLYATL1P2, GCNT2, PAPOLA, ING3, LCLAT1, PLAG1, SYNCRIP, LDHAL6CP, CTC-359D24.3, ZNF844, RP11-460G11.2, RP11-320P11.1, RRP15, ARX, C1orf56,
CNOT9, HDGFP1, AKR1B15, ETNK1, IL2RB, MIDEAS, TMEM256P2, OR5M6P, NFIA, EIF4A1P11, SPDYE8, EEF1A1P14, CTD-2206N4.4, RP11-692N5.2, LIX1, ZNF791, PGGT1B, POLD3, LRRC40, UBTFL11, BAG4, CHORDC1, AC093787.1, PATE2, CREB5,
SKIL, AMBN, SAMD3, PAN3, LRRC37BP1, CTD-2144E22.11, AC073333.1, CTB-47B8.4, RAB33B, MOB4, RP11-1315F8.2, RP11-504P24.3, CELA3B, OPRM1, TTC19, G6PC1, ANP32E, LECT2, H1-8, RP11-1018J11.1, CTCFL, RAB6C-AS1, CCSAP, RP11-139K1.2, ZNF676,
BLNK, THUMPD1, STON2, THYN1, TMEM33, ZNF286A, SLC22A25, EYA3, LRRC19, CHURC1, ZNF492, RPSAP63, LRRC27, RP11-490K7.4, RP11-539G18.1, SMURF2P1, POLR1B, ZNF709, IFT80, DPYSL2, RP11-613M10.9, RP11-974F13.1, MTHFD2P6, LIN54, CDY10P,
ABHD18, RPL21P28, TRA2A, FAM13A, HSPH1, KLF17P1, MPDZ, DDX5, CRHR2, CAPS2, PCMTD1, AL590235.1, RPSAP8, FYB2, SEPTIN7P9, AKAP13, HNRNPA1P64, EML1, ZNF433, TAF1B, RP11-114G11.3, RP11-16E23.4, KRT8P48, B4GALT4, SAXO6,
PARP15, TOR1AIP2, USP3, PRDM14, IGKV1D-17, TFAP2C, THRAP3, DCLRE1C, CACNA2D3, SPDYE9, RPL23AP51, RP11-101E19.8, TRPV3, SLC5A12, AC131263.1, STRN3, OR52L2P, FAM76A, CEP41, AL133244.1, ZNF713, PSMC1P9, CC2D2B, XYLB, FNIP1,
OR4F7P, RP11-613F22.7, PDCD4, RPSAP41, SET, VPS54, ZNF606, SPDYE11, LSM3P2, OTOA, RP11-157K17.5, GCSAML, TGFBR1, RP5-1063M23.3, APOA2, GBA1LP, SYNE2, LRRC8E, LY9, HSP90AB1, RPL29P14, SREK1, GLYATL1P1, CAPZA1, AC002985.3,
NHSL1, AEBP2, C9orf72, MRPL50, LRRC28, PRKY, PHIP, TBL1XR1, POU2F3, AIMP1, FBXO48, PSMC1P1, ZNF518B, SMIM18, IFT172, AC007238.1, RNF183, KCP, RP11-334E6.2, SFMBT1, ARID2, MINDY3, XRRA1, ZNF257, SLC68A2P,
ZNF689, ZNF812P, RP11-986G18.3, TEX9, ZNF814, ERO1A, SUCLG2P4, CA5BP1, ZNF726, WDHD1, KLHL14, ORC4, MIER1, CTD-2568A17.1, SLK, PRPF38A, PDE6A, CLK1, RP11-333E13.4, B3GAT2, PGA3, SRSF3, NUP107, RP11-16P20.2, HSD17B7P2

Transcription factor: ZNF728 (zinc finger protein 728)
